# radial spoke head 1

Organism: Rattus norvegicus
Source: Gene Ontology annotations
Aspect: cellular component
Evidence codes: IEA electronic annotation; ISO sequence orthology

The portion of the radial spoke 1 that is orthogonal to the elongated stalk and which projects towards the central pair of microtubules within the ciliary axoneme.

Genes annotated directly (3):
- Rsph1 (radial spoke head component 1): part of, IEA; ISO
- Rsph9 (radial spoke head component 9): part of, IEA; ISO
- Rsph4a (radial spoke head component 4A): part of, ISO

Identifier: GO:0120336
Synonyms: radial spokehead 1
Parent terms: is a radial spoke head; part of radial spoke 1
